synapse assembly
Sus scrofa, Gene Ontology annotations

The aggregation, arrangement and bonding together of a set of components to form a synapse. This process ends when the synapse is mature (functional).

Identifier: GO:0007416
Synonyms: synapse biogenesis; synaptogenesis
Parent terms: is a cell junction assembly; is a synapse organization; part of nervous system development
Child terms with annotated genes: synaptic assembly at neuromuscular junction (2); synapse assembly involved in innervation (1); presynapse assembly (9); postsynapse assembly (12); excitatory synapse assembly (10); inhibitory synapse assembly (18)
Aspect: biological process
Evidence codes: IBA biological aspect of ancestor; IEA electronic annotation

Genes annotated directly (2):
- ZDHHC2 (zinc finger DHHC-type palmitoyltransferase 2): involved in, IBA; IEA
- PLXND1 (plexin D1): involved in, IBA; IEA

Genes annotated directly: involved in, IEA (9):
- FLRT3 (fibronectin leucine rich transmembrane protein 3)
- SLITRK1 (SLIT and NTRK like family member 1)
- EGFLAM (EGF like, fibronectin type III and laminin G domains)
- DBNL (drebrin like)
- A0A286ZPC5
- NLGN1 (neuroligin 1)
- ERBB4 (erb-b2 receptor tyrosine kinase 4)
- NLGN3 (neuroligin 3)
- A0A287BC42

Genes annotated directly: involved in, IBA (12):
- ADGRF1 (adhesion G protein-coupled receptor F1)
- CDH2 (cadherin 2)
- KIRREL3 (kirre like nephrin family adhesion molecule 3)
- PLXNA1 (plexin A1)
- PLXNA2 (plexin A2)
- PLXNA3 (plexin A3)
- PLXNA4 (plexin A4)
- PLXNB1 (plexin B1)
- PLXNB2 (plexin B2)
- PLXNB3 (plexin B3)
- PLXNC1 (plexin C1)
- SDK1 (sidekick cell adhesion molecule 1)

Further genes annotated to more specific terms (36):
- C1QL3 (complement C1q like 3)
- LGI2 (leucine rich repeat LGI family member 2)
- DAG1 (dystroglycan 1)
- GABRG3 (gamma-aminobutyric acid type A receptor subunit gamma3)
- CRK (CRK proto-oncogene, adaptor protein)
- C1QL2 (complement C1q like 2)
- CADM1 (cell adhesion molecule 1)
- GABRA6 (gamma-aminobutyric acid type A receptor subunit alpha6)
- GABRE (gamma-aminobutyric acid type A receptor subunit epsilon)
- LRP4 (LDL receptor related protein 4)
- CLSTN2 (calsyntenin 2)
- GABRA4 (gamma-aminobutyric acid type A receptor subunit alpha4)
- LRRC4 (leucine rich repeat containing 4)
- GABRA1 (gamma-aminobutyric acid type A receptor subunit alpha1)
- CBLN4 (cerebellin 4 precursor)
- DVL1 (dishevelled segment polarity protein 1)
- EFHC2 (EF-hand domain containing 2)
- GABRG1 (gamma-aminobutyric acid type A receptor subunit gamma1)
- NPAS4 (neuronal PAS domain protein 4)
- BSN (bassoon presynaptic cytomatrix protein)
- PTPRD (protein tyrosine phosphatase receptor type D)
- A0A287A4G3
- CRKL (CRK like proto-oncogene, adaptor protein)
- GABRB3 (gamma-aminobutyric acid type A receptor subunit beta3)
- SRGAP2 (SLIT-ROBO Rho GTPase activating protein 2)
- NRXN3 (neurexin 3)
- FBXO45 (F-box protein 45)
- GABRA3 (gamma-aminobutyric acid type A receptor subunit alpha3)
- NRXN1 (neurexin 1)
- NTNG2 (netrin G2)
- CNTN5 (contactin 5)
- GABRG2 (gamma-aminobutyric acid type A receptor subunit gamma2)
- PCDH17 (protocadherin 17)
- HAPLN4 (hyaluronan and proteoglycan link protein 4)
- GABRA5 (gamma-aminobutyric acid type A receptor subunit alpha5)
- GRID2 (glutamate ionotropic receptor delta type subunit 2)
